Organism: Homo sapiens
Source: DSigDB
Evidence: text mining of abstracts

Genes named with it (187):
- HIF1A: PMID 20380593, 20055761, 19716283, 20570889, 21967782, 21283817
- FBRS: PMID 21822952, 22247720, 24969524, 20860137, 24498481, 22692324
- BBS9: PMID 22222913, 22152802, 24282948, 21748972, 21876399, 24425980
- SERPINB2: PMID 21804306, 21804306, 24922902, 20039838, 22683421, 22683421
- CP: PMID 22841398, 20663543, 20819077, 20819077, 20045257, 23444861
- TAOK1: PMID 24947434, 24061349, 21751149, 21077940, 19930402, 22011640
- UBL4A: PMID 23569995, 22840449, 24460956, 23666372, 19685218, 21417635
- ACACA (acetyl-CoA carboxylase alpha): PMID 19212805, 24369042, 24244837, 21339121, 22919320, 22711330
- AATF: PMID 22878647, 20455324, 23567119, 20663516, 19585480, 23400363
- IL4: PMID 24067384, 23840145, 20634518, 21083865, 24905385, 24519543
- FAAH: PMID 25015208, 21596862, 21210682, 22735182, 21467157, 24594748
- SLC25A20: PMID 22790939, 20677375, 20569240, 24649438, 24298384, 23708151
- PHETA1: PMID 23835418, 23985489, 23658054, 21878376, 21744121, 24211407
- CEACAM1: PMID 23056580, 21105150, 22161283, 23021517, 23984965, 21972050
- IRF6 (interferon regulatory factor 6): PMID 24604612, 20801546, 21074755, 24983461, 20069379, 22626550
- SOX2: PMID 20817694, 20085733, 23231677, 21749856, 24461999, 22105792
- PGP: PMID 19834132, 24348678, 24200995, 24266867, 22342518, 22521999
- DHDDS: PMID 20517892, 24371033, 20019626, 23202656, 24018341, 23051100
- HAMP: PMID 24063668, 21291567, 22227182, 23596161, 21430252, 23945419
- CYP2C8: PMID 21818541, 22149461, 24292059, 21869899, 21094198, 23892269
- LYZ: PMID 20371294, 24056722, 22366311, 21525642, 23819830, 23316001
- TNF: PMID 23700397, 22521732, 20492565, 20977580, 21062330, 21223376
- LDHA: PMID 24745668, 23115449, 20684993, 20226238, 20014407, 23961190
- PON2: PMID 21199573, 22380866, 22767392, 23444861, 22172068, 20301081
- CYCS: PMID 24686004, 21519624, 22551905, 21293070, 22582978, 24596381
- TXN: PMID 20399281, 20137959, 24067024, 23572657, 21194355, 22705588
- HSPA4: PMID 22348036, 23293470, 22036750, 23095818, 22062798, 25050011
- ACOX2: PMID 22809283, 20492228, 23086553, 19926816, 23790832, 23790832
- ST3GAL4: PMID 22690337, 23773549, 24298385, 21252478, 22191036, 20853595
- MMP9: PMID 22832865, 20347467, 23175106, 20159580, 20581351, 20581351
- MTR: PMID 24785707, 24834356, 22348862, 22096628, 22848768, 24075078
- MTOR: PMID 20394008, 21535583, 21569386, 23601399, 22248151, 22416686
- CYBB: PMID 22940227, 21636808, 20186128, 20186128, 20561028, 21570463
- BCL2L1: PMID 22953941, 22239270, 23261463, 23626851, 21938406, 21967782
- NPHS1: PMID 21665458, 23228495, 22221272, 19212805, 20200432, 22905507
- MMP2: PMID 19710408, 23035451, 23338253, 20645728, 21838774, 24728148
- PALS2: PMID 20733147, 23797954, 24812204, 24812204, 22277462, 23642070
- ROS1: PMID 24898782, 23062833, 23121060, 20711370, 25029482, 21953290
- WDTC1: PMID 21179368, 21094999, 23402318, 21163639, 21771654, 20978083
- NFKB2: PMID 24009873, 24120471, 20444587, 23394495, 22125537, 21358394
- F3: PMID 20530059, 24357014, 21303569, 21721439, 23245266, 23481043
- XDH: PMID 24664322, 20091802, 23561197, 24209378, 22633911, 20332022
- BMP2: PMID 24855355, 20614244, 22453523, 24305548, 22849860, 22282470
- NLRP1: PMID 23062833, 23073024, 24556447, 22308119, 24348678, 21530645
- IGLL3P: PMID 21681174, 22094043, 20888449, 20528796, 24803714, 21087780
- SETD2: PMID 21953610, 21808058, 22997517, 24551593, 24552709, 22735182
- CSF2: PMID 19953382, 24059870, 24698552, 24410751, 20949041, 23647458
- MIOX (myo-inositol oxygenase): PMID 21561953, 21979413, 21979413, 23950759, 22639659, 21394467
- GSTK1: PMID 19629404, 22818883, 22320976, 23202656, 21813807, 23599041
- AURKB: PMID 24915093, 21418192, 20175221, 24591719, 20956028, 23558107
- LPO: PMID 21787713, 23302531, 21748972, 20617290, 20122981, 24250414
- PYCARD: PMID 21925761, 24462360, 22364285, 20885013, 23581277, 20435696
- INS: PMID 22039369, 23403016, 24146158, 23497120, 22925199, 20681633
- PCNA: PMID 22475070, 20815253, 22973468, 23422538, 21039840, 23850298
- F9: PMID 22365113, 23646773, 23646773, 21696941, 22664382, 22559324
- REEP5 (receptor accessory protein 5): PMID 23200645, 20666749, 21547695, 23373707, 20406702, 21489618
- EPHB2: PMID 21074755, 24983461, 21553650, 20444587, 21209015, 24591255
- HEBP1: PMID 21199573, 22072621, 23492819, 23492819, 23697596, 24828241
- CD44 (CD44 molecule (IN blood group)): PMID 23949782, 22511232, 21547695, 22586496, 22613441, 20811759
- CYREN: PMID 24686039, 22733703, 21790153, 23604286, 23643988, 24345398
- SLC25A16: PMID 24915093, 23769755, 19412579, 20496905, 22364285, 23581277
- PRSS3: PMID 20603539, 23572689, 22204427, 24955437, 20496905, 21277397
- TTR: PMID 24922917, 24228847, 24059870, 22053861, 22245802, 21548917
- PVALB: PMID 23717765, 23710929, 21244069, 21605822, 24376554, 23865357
- ATP8A2: PMID 22205155, 21525621, 24371136, 19934374, 22079136, 22356282
- IL1B: PMID 24086293, 20036301, 20801630, 20110869, 20110869, 19874834
- ASRGL1 (asparaginase and isoaspartyl peptidase 1): PMID 22161283, 20206003, 23745593, 21696941, 21702225, 21540102
- DDR2: PMID 21221633, 22418924, 25015208, 23840453, 22429571, 21749856
- IGFBP1: PMID 21281732, 25015208, 21070767, 22698725, 22052204, 23415019
- KAT5: PMID 23979995, 20353174, 22380866, 23444861, 22523692, 22172068
- VEGFA: PMID 19938961, 22832865, 21148738, 19716283, 24032444, 21328462
- PITX1: PMID 24719806, 22122816, 21515122, 22523692, 23798923, 22634906
- ISYNA1: PMID 22568238, 19996187, 22659002, 20091802, 22360833, 23463385
- MMP1: PMID 22162315, 24602819, 20587350, 20159580, 21834944, 20447364
- DIANPH: PMID 23531536, 23397123, 24724807, 21228107, 21086190, 21736794
- GCK: PMID 23198754, 20206003, 20567257, 24758236, 23274016, 21325105
- CD4: PMID 22579434, 24352121, 22536166, 23073950, 24348678, 23245266
- EREG: PMID 20336368, 21284658, 24705392, 20441959, 22626463, 23205517
- SLC23A2: PMID 20519558, 20549544, 22116696, 24400138, 24400138, 21176777
- IL2: PMID 24175424, 22963460, 21489947, 24884532, 24884532, 22306178
- CFB: PMID 23720888, 24110727, 23325129, 24293691, 23683147, 24549095
- IGHV3-16: PMID 21896242, 24030544, 23379631, 23872866, 21813807, 21152927
- ICAM1: PMID 20426662, 21421028, 24020661, 20653749, 20811759, 21113812
- MAPK3: PMID 24462360, 23181439, 24492839, 21074755, 22890161, 21772844
- SOD2: PMID 21621604, 23016763, 24658925, 21750271, 19932582, 21622964
- PI3: PMID 24469997, 21887452, 22431465, 22710098, 20971028, 23659478
- OPTN: PMID 22100865, 20215589, 23013444, 20647306, 22963460, 21765609
- PYGB: PMID 21151561, 22129455, 22393048, 20618762, 23267461, 23775440
- VIM (vimentin): PMID 23209652, 22383088, 20043646, 22139585, 19937110, 22934335
- YWHAG: PMID 22953941, 23768208, 24067024, 23213312, 23548903, 23812591
- REXO1L1P: PMID 23291007, 22709908, 23886162, 22494786, 23411255, 24057251
- ACKR5: PMID 21765609, 23384196, 19932582, 21845799, 21796779, 21445856
- GCSH: PMID 22841122, 24064477, 21449400, 20813516, 22580482, 21935534
- KLF4: PMID 20085733, 23231677, 21749856, 24461999, 23438847, 23194452
- CSN2: PMID 25049484, 24891999, 24295669, 23362934, 23362934, 22533996
- NSG1: PMID 23832214, 22119379, 20530418, 24692690, 20801630, 20503249
- ENG: PMID 23949782, 21166886, 19959968, 23758152, 22613441, 20811759
- PLXNA3: PMID 21120566, 22159777, 22947492, 22869338, 23299763, 24423529
- IL10: PMID 24604612, 24067384, 21138365, 24437307, 24437307, 24495336
- IGLL2P: PMID 23864922, 22163559, 23181277, 20016011, 20172953, 25062421
- ACHE: PMID 23307795, 22918067, 21366973, 20554631, 22154168, 23840266
- EDN1: PMID 20160653, 20160653, 23488307, 23488307, 24904422, 20308920
- RGN: PMID 21903636, 21903636, 22121208, 19934374, 19934374, 19934374
- HP (haptoglobin): PMID 20926521, 23642198, 21614623, 22885163, 20194922, 19769483
- EGF: PMID 20815253, 20688373, 22129466, 24292853, 22698725, 24305301
- GCH1: PMID 22925890, 21787578, 22285708, 24074744, 24095796, 22729518
- COX8C: PMID 21417630, 21451257, 25049900, 21229414, 24699240, 24796298
- GLRX: PMID 21194355, 19686035, 20821519, 21963612, 21963612, 20609917
- TNFAIP1: PMID 23688196, 23306462, 21346712, 21443985, 20191252, 21393109
- JUP: PMID 22465014, 20007685, 24293220, 21167257, 21796388, 20594533
- CASP9 (caspase 9): PMID 20963815, 21343676, 23515498, 21712031, 20225657, 20156547
- GPX1: PMID 23436649, 24730455, 20140668, 21118003, 21899800, 20032571
- NDUFA5 (NADH:ubiquinone oxidoreductase subunit A5): PMID 22616883, 22967583, 22378782, 22035071, 21067911, 25006018
- TRAPPC9: PMID 25077361, 22365113, 21790153, 23979995, 22885163, 23091158
- ACO1 (aconitase 1): PMID 20511233, 23076530, 23481043, 22919320, 23820883, 21059345
- AKR1B1: PMID 22841398, 21159605, 23708615, 24355294, 22165294, 20410296
- SLC17A5: PMID 23745593, 21702225, 22411701, 22191036, 22677539, 22805719
- HSD11B1: PMID 24427755, 20499417, 22523692, 22172068, 24273928, 23397123
- NFKB1: PMID 20110513, 20426662, 19930402, 23916956, 19730253, 19741171
- IL6: PMID 22217712, 21818011, 21069377, 23743830, 23874068, 21443986
- HBG2: PMID 22885163, 24693390, 22754936, 21057909, 22277885, 23612268
- AWAT2: PMID 22177672, 25015208, 19712046, 19712046, 24517016, 23725304
- CBX8: PMID 22803667, 24804077, 24804077, 22784215, 24199694, 23272231
- GLUD1: PMID 23392407, 23567865, 22865599, 23454338, 22921203, 22750055
- PNPLA3: PMID 20977580, 23612511, 24686130, 20181810, 21480966, 22808350
- GTF2A1L: PMID 24785360, 21776730, 23488728, 21645731, 24121208, 23911662
- RNASEH2A: PMID 23754489, 20460729, 23558107, 21834944, 20473774, 20444587
- PTH: PMID 24693502, 22057074, 21353764, 19954569, 22634906, 23791550
- ABCA1: PMID 24637173, 23892041, 24495336, 23836152, 24878446, 21067180
- PRDX1 (peroxiredoxin 1): PMID 23152316, 24067024, 21194355, 23025503, 22915745, 21237240
- GULOP: PMID 24693236, 21037206, 22069493, 23404229, 22296218, 21199677
- CYLD: PMID 21353522, 23046872, 21604386, 23749042, 24981704, 21180751
- PPARG: PMID 21821731, 23762822, 24292853, 24794623, 24551593, 23175106
- CYP2B6: PMID 22584220, 22769580, 19879854, 24837311, 20303775, 21395287
- ATP1B1: PMID 21122814, 22356282, 22577880, 23563938, 23481043, 20663516
- TNFSF11: PMID 22974214, 21893365, 20688149, 22025246, 19932205, 20679341
- FGF13: PMID 21930712, 23762822, 24531422, 22082211, 20608762, 22013134
- MMEL1: PMID 23402318, 21199094, 21943155, 21208306, 24094827, 19960026
- TIMM8A: PMID 23997197, 20407226, 23343350, 21128795, 22370175, 22561404
- ACE: PMID 24056722, 21174780, 21421658, 21284528, 21815157, 21450928
- HSD17B6: PMID 23639828, 21397737, 24449903, 23775440, 20229035, 22072621
- HBB: PMID 24053379, 20968011, 22178899, 22331682, 23180405, 24597143
- APEX1: PMID 19939498, 20713433, 21287174, 22997517, 19960204, 23998202
- HERC2: PMID 24121217, 22513420, 24594434, 19939488, 23177992, 23647458
- GLO1: PMID 23796398, 21347652, 21264525, 24991566, 23430410, 23572976
- POLD4 (DNA polymerase delta 4, accessory subunit): PMID 20506541, 21074755, 23396903, 24983461, 22195029, 21553650
- MPO: PMID 20980184, 24936290, 22417588, 24317416, 22040675, 22040675
- RUNX2 (RUNX family transcription factor 2): PMID 24176546, 20878092, 21613385, 19751101, 24952983, 21447958
- CASP8: PMID 21343676, 23515498, 21712031, 24266867, 20225657, 20156547
- CYGB: PMID 23710929, 22289551, 20511233, 20302852, 24163019, 21869899
- THY1: PMID 21547695, 23826475, 23826475, 20811759, 23197689, 25020310
- IGLL1: PMID 24640163, 20807458, 19996728, 23877741, 21153830, 23122078
- DECR1: PMID 22616883, 21534879, 20738429, 24311750, 23644886, 22042839
- ALB: PMID 23138655, 22057470, 21039930, 21474292, 21474292, 22171478
- PTGS1: PMID 23359084, 23198688, 23198688, 23198688, 23734008, 20858541
- TP53: PMID 23021842, 22892142, 20717715, 22119379, 23708100, 21111584
- SGSM3: PMID 24400156, 24425971, 21959563, 24365600, 21885796, 24922970
- AGT: PMID 21622825, 22841398, 20678153, 21564089, 20007914, 21436462
- LEP: PMID 19751101, 25032903, 22052204, 22450495, 24077693, 22703731
- CXXC1: PMID 22677409, 24319708, 21395444, 24176546, 21035140, 20614244
- MID1: PMID 19887580, 24389413, 22692324, 21548844, 22890161, 21600786
- CDT1: PMID 23022484, 22892142, 22287739, 19585475, 24888926, 21947138
- SLC7A1: PMID 24966762, 21531023, 22931805, 23436649, 24693236, 20028703
- GDPGP1: PMID 21861113, 23043051, 22393048, 23656871, 24367665, 25036484
- GGT2P: PMID 22564350, 21412909, 20497142, 23855130, 23859495, 20101423
- TYRP1: PMID 24355798, 22053812, 21320589, 19827028, 21667118, 21667118
- CSPG4: PMID 23202656, 22343418, 23401652, 23401652, 21749203, 23826475
- GGH: PMID 20329724, 22465725, 22980643, 20014751, 22450234, 24250543
- APRT: PMID 22079136, 20708028, 22128124, 21094999, 21163639, 22170049
- CASP3: PMID 20673497, 19710408, 23624226, 23949782, 20963815, 21715258
- PARP2: PMID 20100566, 23341484, 22678527, 22507983, 21465233, 23272231
- LNPEP: PMID 21247749, 20028980, 23337041, 23290312, 21732069, 24401033
- NOX4 (NADPH oxidase 4): PMID 20506541, 22735182, 22940227, 20039838, 21570463, 23152062
- TYR: PMID 20121699, 20116236, 22154294, 22146732, 24842617, 22614861
- TAS2R62P: PMID 23169449, 21397737, 22153751, 19941887, 23606348, 22967556
- BCL2: PMID 20467194, 20166893, 20963815, 23640013, 23743830, 20566416
- LCN1: PMID 21565762, 24552201, 21124057, 21030908, 24250543, 23727614
- HMOX1: PMID 21199573, 20561893, 20713433, 20978927, 22767392, 21328623
- HPD: PMID 22980897, 23646682, 20338856, 19926816, 20334518, 21893365
- RHO: PMID 23999717, 23211819, 24008409, 21178234, 21778356, 21715633
- FAM20C: PMID 21414013, 24975831, 22963444, 24974329, 22921203, 24380438
- SHBG: PMID 19945264, 23603133, 22164745, 22767396, 20728229, 22022700
- DMP1: PMID 20614244, 22985890, 22586496, 22733430, 21268082, 21268082
- SOD1: PMID 22180984, 24693236, 21530203, 23437115, 23810848, 21941605
- TCOF1: PMID 20878092, 20110513, 24531422, 24402202, 22105792, 19932479
- SLC22A3: PMID 24462360, 23643166, 23231677, 22100412, 21749856, 24531422
- SLC2A4: PMID 24121217, 21750271, 25049900, 20122894, 21325105, 22865599

Compound: Erythorbic acid
